Phenotype: loss of basal ganglia neurons
Species: Mus musculus
Database: Mouse Genome Informatics, Mammalian Phenotype annotations of single-gene genotypes
Description: loss of neurons in the basal ganglia of the brain, commonly due to an apoptotic event
Identifier: MP:0003242
Parent terms: is a abnormal basal ganglion morphology

Genes whose perturbation gives this phenotype (2):
- Htra2 (HtrA serine peptidase 2): Htra2<tm1Jdo>/Htra2<tm1Jdo> PMID:15509788
- Vps13a (vacuolar protein sorting 13A): Vps13a<tm1Asan>/Vps13a<tm1Asan> PMID:15686477
